abnormal multiciliated cell morphology
Xenopus tropicalis, Xenbase phenotype annotations

Any unspecified morphological anomaly of the multiciliated cell, such as, for example, abnormal shape or colour.

Identifier: XPO:0102608
Synonyms: abnormal morphology of multiciliated cell

Genes whose perturbation gives this phenotype (2):
- kmt5c (lysine (K)-specific methyltransferase 5C): morpholino injection PMID:37116939
- kmt5b (lysine methyltransferase 5B): morpholino injection PMID:37116939
